# CTP catabolic process

Organism: Rattus norvegicus
Source: Gene Ontology annotations
Aspect: biological process
Evidence codes: IEA electronic annotation; ISO sequence orthology

The chemical reactions and pathways resulting in the breakdown of CTP, cytidine 5'-triphosphate.

Genes annotated directly (1):
- Entpd7 (ectonucleoside triphosphate diphosphohydrolase 7): involved in, IEA; ISO

Identifier: GO:0006254
Synonyms: CTP breakdown; CTP catabolism; CTP degradation; CTP hydrolysis
Parent terms: is a nucleoside triphosphate catabolic process; is a pyrimidine ribonucleoside triphosphate catabolic process; is a pyrimidine ribonucleotide catabolic process; is a CTP metabolic process
